Organism: Homo sapiens
Source: Harmonizome dataset GO Biological Process Annotations 2023
Set type: biological process
Association: gene-biological process associations from curated gene annotations
Measurement: association by literature curation

Genes (51):
ALDOA, ALDOB, ALDOC, DLAT, DLD, ENO1, ENO2, ENO3, ENO4, GAPDH, GAPDHS, GCK, GPI, HK1, HK2, HK3, HKDC1, HOGA1, KRT17, LDHA, LDHAL6A, LDHAL6B, LDHB, LDHC, ME1,
ME2, ME3, NR4A3, PCK1, PCK2, PDHA1, PDHA2, PDHB, PDHX, PFKFB1, PFKFB2, PFKL, PFKM, PGAM1, PGAM2, PGAM4, PGK1, PGK2, PGM1, PKLR, PKM, SDS, SRR, TPI1, UCP2,
VDAC1

Gene list: pyruvate metabolic process
The chemical reactions and pathways involving pyruvate, 2-oxopropanoate. (Gene Ontology, GO_0006090)
Link: http://amigo.geneontology.org/amigo/term/GO_0006090
